Organism: Bos taurus
Source: Gene Ontology annotations
Aspect: molecular function
Evidence codes: IBA biological aspect of ancestor; IEA electronic annotation

Genes annotated directly (4):
- STXBP5L (syntaxin binding protein 5L): enables, IBA
- GSN (gelsolin): enables, IEA
- SHROOM4 (shroom family member 4): enables, IEA
- LLGL1 (LLGL scribble cell polarity complex component 1): enables, IBA

GO term: myosin II binding
Binding to a class II myosin, any member of the class of 'conventional' double-headed myosins that includes muscle myosin.
Identifier: GO:0045159
Parent terms: is a myosin binding
